Compound: PD241629
Species: Homo sapiens
Database: Probes & Drugs

Targets (4):
- ALDH1A1 (aldehyde dehydrogenase 1 family member A1): biochemical pActivity 4.65
- MAPT (microtubule associated protein tau): biochemical pActivity 5.8
- POLB (DNA polymerase beta): biochemical pActivity 4.65
- RORC (RAR related orphan receptor C): biochemical pActivity 4.85
